Organism: Drosophila melanogaster
Source: Alliance of Genome Resources curated wild-type expression

Genes expressed here (1):
- dnc (dunce): (adult stage, in situ reporter) PMID:28076795

Structure: adult fan-shaped body layer 1 tangential neuron
Any neuron (FBbt:00005106) that has synaptic IO throughout some fan-shaped body layer 1 (FBbt:00007487).
Identifier: FBbt:00007540
Synonyms: fan shaped neuron F1; fan-shaped neuron F1; FB1
Parent terms: is a adult ventral fan-shaped body tangential neuron
